# PMC4227160 F4

Organism: Homo sapiens
Source: Enrichr library PFOCR Pathways 2023
Set type: genes read from a pathway figure of a published paper
Resource: https://pfocr.wikipathways.org/

Genes (9):
ATM ATR CDC25C CDK2 CDK4 CDK6 CDKN1A CENPE KIF20A

Study: PMC4227160
